Organism: Canis lupus familiaris
Source: Gene Ontology annotations
Aspect: molecular function
Evidence codes: IBA biological aspect of ancestor; IEA electronic annotation

Genes annotated directly (4):
- NOX1: enables, IEA
- NOX5: enables, IEA
- CYBA (cytochrome b-245 alpha chain): contributes to, IBA
- NCF2 (neutrophil cytosolic factor 2): contributes to, IEA

Genes annotated directly: enables, IBA; IEA (5):
- CYBB (cytochrome b-245 beta chain)
- DUOX1
- DUOX2
- NOX3
- NOX4

GO term: superoxide-generating NAD(P)H oxidase activity
Catalysis of the reaction: NAD(P)H + O2 = NAD(P)H + O2-.
Identifier: GO:0016175
Parent terms: is a oxidoreductase activity, acting on NAD(P)H, oxygen as acceptor
